mono-ADP-D-ribose binding
Mus musculus, Gene Ontology annotations

Binding to monomeric ADP-D-ribose, an ADP-aldose having ribose as the aldose fragment.

Identifier: GO:0072571
Synonyms: mADPr binding
Parent terms: is a ADP-D-ribose binding
Aspect: molecular function
Evidence codes: IEA electronic annotation; ISO sequence orthology; ISS sequence or structural similarity

Genes annotated directly (1):
- Trpm2 (transient receptor potential cation channel, subfamily M, member 2): enables, ISS; IEA; ISO
